allergic urticaria
Homo sapiens, Harmonizome dataset DISEASES Text-mining Gene-Disease Association Evidence Scores

Set type: disease
Association: gene-disease associations from automated text-mining of biomedical literature
Measurement: association by text-mining

Genes (9):
EHF, NAA50, SERPING1, FCER1A, CSN1S1, LAP3, CP, NR3C1, CRH
